Compound: LIFASTUZUMAB VEDOTIN
Species: Homo sapiens
Database: DGIdb

Targets (16):
- TUBB8 (tubulin beta 8 class VIII): inhibitor; ChEMBL
- TUBB1 (tubulin beta 1 class VI): inhibitor; ChEMBL
- TUBA1C (tubulin alpha 1c): inhibitor; ChEMBL
- TUBA1A (tubulin alpha 1a): inhibitor; ChEMBL
- TUBB4A (tubulin beta 4A class IVa): inhibitor; ChEMBL
- TUBB2A (tubulin beta 2A class IIa): inhibitor; ChEMBL
- TUBB4B (tubulin beta 4B class IVb): inhibitor; ChEMBL
- TUBB3 (tubulin beta 3 class III): inhibitor; ChEMBL
- SLC34A2 (solute carrier family 34 member 2): antibody, binder; ChEMBL, GuideToPharmacology
- TUBA1B (tubulin alpha 1b): inhibitor; ChEMBL
- TUBA3E (tubulin alpha 3e): inhibitor; ChEMBL
- TUBB (tubulin beta class I): inhibitor; ChEMBL
- TUBB6 (tubulin beta 6 class V): inhibitor; ChEMBL
- TUBA4A (tubulin alpha 4a): inhibitor; ChEMBL
- TUBA3C (tubulin alpha 3c): inhibitor; ChEMBL
- TUBB2B (tubulin beta 2B class IIb): inhibitor; ChEMBL
